# Acute Hepatitis

Organism: Homo sapiens
Source: Rat Genome Database disease ontology annotations
Evidence codes: IAGP association of genotype and phenotype; IEP expression pattern; ISO sequence orthology

Inflammation of the liver with abrupt onset and lasting for less than 6 months.

Genes annotated directly (16):
- CD1D (CD1d molecule): ameliorates, ISO PMID:11970881
- MIR223 (microRNA 223): treatment, ISO PMID:31585800
- CCR5 (C-C motif chemokine receptor 5): disease progression, ISO PMID:16175603
- NOS2 (nitric oxide synthase 2): ISO PMID:21913985
- IL4 (interleukin 4): ISO PMID:9367542
- FAH (fumarylacetoacetate hydrolase): IAGP from ClinVar PMID:11278491
- TNF (tumor necrosis factor): disease progression, ISO PMID:26569409 | treatment, ISO PMID:15476865
- TRPV1 (transient receptor potential cation channel subfamily V member 1): treatment, ISO PMID:31217872
- IL6 (interleukin 6): disease progression, ISO PMID:26569409
- ACE (angiotensin I converting enzyme): treatment, ISO PMID:31385307
- FASLG (Fas ligand): IEP PMID:10950056; ISO PMID:11290807
- ARID1A (AT-rich interaction domain 1A): exacerbates, ISO PMID:26569409
- NTHL1 (nth like DNA glycosylase 1): ISO PMID:20033472
- TSC2 (TSC complex subunit 2): ISO PMID:20033472
- VDR (vitamin D receptor): treatment, ISO PMID:20523341
- RINT1 (RAD50 interactor 1): IAGP from ClinVar PMID:25741868

Identifier: DOID:9006741
Parent terms: is a hepatitis
